# FCGR activation

Organism: Homo sapiens
Source: miEAA, miRPathDB Reactome mature

microRNAs (2):
hsa-miR-205-5p, hsa-miR-4643
